intrinsic apoptotic signaling pathway in response to DNA damage (GO:0008630)
Rattus norvegicus, miEAA, GO Annotations indirect mature

microRNAs (25):
rno-miR-34a-5p, rno-miR-221-3p, rno-miR-93-5p, rno-miR-676, rno-miR-18a-5p, rno-miR-200a-3p, rno-miR-145-5p, rno-miR-29a-3p, rno-let-7e-5p, rno-miR-140-5p, rno-miR-138-5p, rno-miR-16-5p, rno-miR-15b-5p, rno-miR-29b-1-5p, rno-miR-1-3p, rno-miR-222-3p, rno-miR-9a-5p, rno-miR-133a-3p, rno-let-7a-5p, rno-miR-98-5p, rno-let-7d-5p, rno-miR-24-3p, rno-miR-106b-5p, rno-miR-494-3p, rno-miR-29c-3p
